GO term: beta-fructofuranosidase activity
Species: Schizosaccharomyces pombe
Database: Gene Ontology annotations
Description: Catalysis of the reaction: a fructofuranosylated fructofuranosyl acceptor + H2O = a non fructofuranosylated fructofuranosyl acceptor + a beta-D-fructofuranoside.
Identifier: GO:0004564
Synonyms: beta-D-fructofuranoside fructohydrolase activity
Parent terms: is a hydrolase activity, hydrolyzing O-glycosyl compounds
Child terms with annotated genes: sucrose alpha-glucosidase activity (2)
Aspect: molecular function
Evidence codes: IEA electronic annotation; IMP mutant phenotype

Genes annotated directly (2):
- inv1 (external invertase, beta-fructofuranosidase Inv1): enables, IMP PMID:9535817; IEA
- inv2 (beta-fructofuranosidase): enables, IEA
